GO term: geranylgeranyl diphosphate synthase activity
Species: Rattus norvegicus
Database: Gene Ontology annotations
Description: Catalysis of the reaction: (2E,6E)-farnesyl diphosphate + isopentenyl diphosphate = (2E,6E,10E)-geranylgeranyl diphosphate + diphosphate.
Identifier: GO:0004311
Synonyms: farnesyltranstransferase activity; geranylgeranyl pyrophosphate synthase activity; geranylgeranyl pyrophosphate synthetase activity; geranylgeranyl-diphosphate synthase activity; geranylgeranyl-PP synthetase activity
Parent terms: is a prenyl diphosphate synthase activity
Aspect: molecular function
Evidence codes: IBA biological aspect of ancestor; IEA electronic annotation; ISO sequence orthology; ISS sequence or structural similarity

Genes annotated directly (3):
- Cox10 (cytochrome c oxidase assembly factor heme A:farnesyltransferase COX10): enables, IEA; ISO
- Fntb (farnesyltransferase, CAAX box, subunit beta): enables, ISO
- Ggps1 (geranylgeranyl diphosphate synthase 1): enables, IEA; ISS; IBA; ISO
